# regulation of MyD88-independent toll-like receptor signaling pathway

Organism: Rattus norvegicus
Source: Gene Ontology annotations
Aspect: biological process
Evidence codes: ISO sequence orthology

Any process that modulates the frequency, rate, or extent of MyD88-independent toll-like receptor signaling pathway.

Genes annotated directly (1):
- Irf7 (interferon regulatory factor 7): involved in, ISO

Further genes annotated to more specific terms (1):
Sarm1

Identifier: GO:0034127
Synonyms: regulation ofMyD88-independent TLR signaling pathway; regulation ofMyD88-independent toll-like receptor signalling pathway
Parent terms: is a regulation of toll-like receptor signaling pathway
Regulates: regulates MyD88-independent toll-like receptor signaling pathway
Child terms with annotated genes: negative regulation of MyD88-independent toll-like receptor signaling pathway (1)
